autoimmune disease of blood
Drosophila melanogaster, Alliance of Genome Resources disease annotations

An autoimmune disease that is the abnormal functioning of the immune system that causes your immune system to produce antibodies or T cells against cells and/or tissues in the blood.

Identifier: DOID:0060050
Parent terms: is a autoimmune disease
Child terms with annotated genes: granulomatosis with polyangiitis (4); primary thrombocytopenia (1)

Associated genes (1):
- C1GalTA (Core 1 Galactosyltransferase A): implicated, CEA (P{EPgy2}C1GalTA<EY13370>) PMID:25779703

Further genes annotated to more specific terms (5):
- CG34355 (uncharacterized protein)
- Snmp1 (Sensory neuron membrane protein 1)
- mys (myospheroid)
- Snmp2 (Sensory neuron membrane protein 2)
- knk (knickkopf)
